# otic vesicle hypoplasia

Organism: Mus musculus
Source: Mouse Genome Informatics, Mammalian Phenotype annotations of single-gene genotypes

decrease in the number of normal cells in normal arrangement in the otic vesicle, typically resulting in decreased size

Genes whose perturbation gives this phenotype (3):
- Dlx5 (distal-less homeobox 5): Dlx5<tm1Levi>/Dlx5<tm1Levi> PMID:12142028
- Tbx1 (T-box 1): Tbx1<tm1Bem>/Tbx1<tm1Bem> PMID:15084464
- Aldh1a2 (aldehyde dehydrogenase family 1, subfamily A2): Aldh1a2<tm1Ipc>/Aldh1a2<tm1Ipc> PMID:10192400

Identifier: MP:0004311
Synonyms: acoustic vesicle hypoplasia; auditory vesicle hypoplasia; hypoplastic otic vesicle; hypoplastic otocyst; otocyst hypoplasia
Parent terms: is a small otic vesicle
